Disease: immunodeficiency 66
Species: Homo sapiens
Database: GenCC gene-disease validity submissions
Identifier: MONDO:0030013

Genes (1):
- MRTFA (myocardin related transcription factor A): limited (autosomal recessive, Ambry Genetics); limited (unknown, Labcorp Genetics (formerly Invitae)) PMID:23744493 PMID:25363768; moderate (autosomal recessive, PanelApp Australia) PMID:26224645 PMID:32128589
